# long-chain fatty acyl-CoA dehydrogenase activity

Organism: Gallus gallus
Source: Gene Ontology annotations
Aspect: molecular function
Evidence codes: IBA biological aspect of ancestor; IEA electronic annotation

Catalysis of the reaction: a long-chain 2,3-saturated fatty acyl-CoA + H+ + oxidized [electron-transfer flavoprotein] = a long-chain (2E)-enoyl-CoA + reduced [electron-transfer flavoprotein]. A long-chain fatty acid has an aliphatic tail containing 13 to 22 carbons.

Genes annotated directly (4):
- A0A8V0Z9H7: enables, IEA
- ACADL (acyl-CoA dehydrogenase, long chain): enables, IEA; IBA
- ACAD11 (acyl-CoA dehydrogenase family member 11): enables, IEA
- ACAD9 (acyl-CoA dehydrogenase family member 9): enables, IEA

Identifier: GO:0004466
Synonyms: long-chain-acyl-CoA dehydrogenase activity
Parent terms: is a acyl-CoA dehydrogenase activity
